# PMC3348545-NIHMS263168-supplement-3.pdf-3-PBX2 PBX2

Organism: Homo sapiens
Source: Enrichr library Rummagene transcription factors
Set type: gene sets mined from supplementary tables of open-access papers
Resource: https://rummagene.com/

Genes (50):
B3GALT4, BRD2, BTNL2, COL11A2, CSNK2A1, CSNK2A3, DAXX, DEFB125, DEFB126, DEFB128, DEFB129, GPSM3, HLA-DMA, HLA-DMB, HLA-DOA, HLA-DOB, HLA-DQA1, HLA-DQA2, HLA-DRA, HLA-DRB1, HLA-DRB3, HLA-DRB4, HLA-DRB5, HSD17B8, NOTCH4,
NRSN2, PFDN6, PSMB8, PSMB9, RBCK1, RGL2, RING1, RNF208, RPS18, RXRB, SCRT2, SLC39A7, SOX12, SRXN1, TAP1, TAP2, TAPBP, TBC1D20, TCF15, TRIB3, TSBP1, VPS52, WDR46, ZBTB22, ZCCHC3

Study: PMC3348545
